Organism: Rattus norvegicus
Source: Gene Ontology annotations
Aspect: biological process
Evidence codes: ISO sequence orthology

Genes annotated directly (2):
- Tifab (TIFA inhibitor): acts upstream of or within, ISO
- Usp15 (ubiquitin specific peptidase 15): acts upstream of or within, ISO

Further genes annotated to more specific terms (1):
- Bdkrb2 (bradykinin receptor B2)

GO term: regulation of intrinsic apoptotic signaling pathway in response to osmotic stress by p53 class mediator
Any process that modulates the frequency, rate or extent of intrinsic apoptotic signaling pathway in response to osmotic stress by p53 class mediator.
Identifier: GO:1902238
Parent terms: is a regulation of intrinsic apoptotic signaling pathway in response to osmotic stress; is a regulation of intrinsic apoptotic signaling pathway by p53 class mediator
Regulates: regulates intrinsic apoptotic signaling pathway in response to osmotic stress by p53 class mediator
Child terms with annotated genes: negative regulation of intrinsic apoptotic signaling pathway in response to osmotic stress by p53 class mediator (1)
